dermal system
Xenopus laevis, Alliance of Genome Resources curated wild-type expression

The set of organs forming the outermost layer of the body, comprising the skin and its appendages.

Identifier: XAO:0000176
Parent terms: is a anatomical system

Genes expressed here (337):
- acod1lb.L (aconitate decarboxylase 1 like gene b L homeolog): (NF stage 14, RNA in situ) PMID:16916602
- acsl1.S: (NF stage 29 and 30, RNA in situ) PMID:15763213
- actb.L: (NF stage 15 to 46, RNA in situ) PMID:30096282
- add1.S (adducin 1 S homeolog): (NF stage 11.5 to 35/36, RNA in situ) PMID:15465491
- adprh.L: (NF stage 33 and 34, RNA in situ) PMID:32726316
- ag1.S: (NF stage 52, RNA in situ) PMID:23412115
- agr2.L: (NF stage 57, RNA in situ) PMID:23412115; (NF stage 52, RNA in situ) PMID:23412115; 1 more
- aldh16a1.S: (NF stage 29 and 30, RNA in situ) PMID:15763213
- aldob.S: (NF stage 35 and 36, RNA in situ) PMID:11287212; (NF stage 37 and 38, RNA in situ) PMID:11287212
- als2.L: (NF stage 14, RNA in situ) PMID:16916602
- angpt4.2.L: (NF stage 29 and 30, RNA in situ) PMID:15763213
- ankef1.L: (NF stage 28, RNA in situ) PMID:17475493
- apln.L: (NF stage 14, RNA in situ) PMID:16916602
- aplnr.L: (NF stage 27, RNA in situ) PMID:14678825
- arid3a.L: (NF stage 31, RNA in situ) PMID:30616715
- arid3a.S (AT-rich interaction domain 3A S homeolog): (NF stage 19, RNA in situ) PMID:15680369; (NF stage 31, RNA in situ) PMID:15680369; 3 more
- arnt.S: (NF stage 14, RNA in situ) PMID:11578881; (NF stage 35 and 36, RNA in situ) PMID:11578881
- atp1a1.L: (NF stage 24 to 37/38, RNA in situ) PMID:11686233
- atp1b2.S: (NF stage 25, RNA in situ) PMID:11686233; (NF stage 37 and 38, RNA in situ) PMID:11686233; 1 more
- atp6v0a4.L: (NF stage 26 to 29/30, RNA in situ) PMID:21266406; (NF stage 13 to 20, RNA in situ) PMID:21266406; 1 more
- atp6v0c.L: (NF stage 29 and 30, RNA in situ) PMID:9831640
- atp6v1a.L: (NF stage 22, RNA in situ) PMID:21183475; (NF stage 33 and 34, RNA in situ) PMID:21183475; 1 more
- atp6v1b1.L: (NF stage 26, RNA in situ) PMID:21266406
- atp6v1c2.L: (NF stage 32, RNA in situ) PMID:22196400
- atp6v1e1.L: (NF stage 32, RNA in situ) PMID:26217756; (NF stage 32, RNA in situ) PMID:25848696
- axl.L: (NF stage 15 to 20, RNA in situ) PMID:28634230
- azin2.S: (NF stage 26 to 29/30, RNA in situ) PMID:11287202; (NF stage 33 and 34, RNA in situ) PMID:11287202
- bcar3.L: (NF stage 18, RNA in situ) PMID:26631802
- bmp2.S (bone morphogenetic protein 2 S homeolog): (NF stage 53, RNA in situ) PMID:16938438
- bmp4.L: (NF stage 29 and 30, RNA in situ) PMID:9533951; (NF stage 23, RNA in situ) PMID:16319115; 1 more
- bop1.S (BOP1 ribosomal biogenesis factor S homeolog): (NF stage 15, RNA in situ) PMID:21089078
- ca12.L: (NF stage 33 and 34, RNA in situ) PMID:21183475; (NF stage 26, RNA in situ) PMID:21266406
- ca2.L: (NF stage 37 and 38, RNA in situ) PMID:17521625; (NF stage 26, RNA in situ) PMID:21266406
- calm2.L: (NF stage 1 to 66, RNA in situ) PMID:6325880
- cav1.L: (NF stage 37 and 38, RNA in situ) PMID:33020520; (NF stage 23 to 28, RNA in situ) PMID:33020520
- ccdc9.L: (NF stage 28, RNA in situ) PMID:36229431
- cdc42.L: (NF stage 28, RNA in situ) PMID:11944942; (NF stage 13 to 15, RNA in situ) PMID:11944942
- cdca7l.S (cell division cycle associated 7 like S homeolog): (NF stage 24 to 33/34, RNA in situ) PMID:25403746
- cdh1.S: (NF stage 15 to 20, RNA in situ) PMID:28634230; (NF stage 26 to 32, RNA in situ) PMID:28634230
- cdknx.L: (NF stage 13, RNA in situ) PMID:12441293
- cebpb.S: (NF stage 22, RNA in situ) PMID:9831641
- cetn2.S (centrin 2 S homeolog): (NF stage 29 and 30 to 32, RNA in situ) PMID:18552847
- cetn3.L (centrin 3 L homeolog): (NF stage 65 to 66, RNA in situ) PMID:26234217
- cfap144.L: (NF stage 33 and 34, RNA in situ) PMID:30279523
- cfap157.L: (NF stage 35 and 36, RNA in situ) PMID:27965440
- cfap206.L (cilia and flagella associated protein 206 L homeolog): (NF stage 24, RNA in situ) PMID:32376681; (NF stage 29 and 30, RNA in situ) PMID:32376681
- cfap36.L: (NF stage 20, RNA in situ) PMID:24424412
- cfap43.L (cilia and flagella associated protein 43 L homeolog): (NF stage 33 and 34, RNA in situ) PMID:31884020; (NF stage 24, RNA in situ) PMID:31884020; 1 more
- cfap45.S: (NF stage 24, RNA in situ) PMID:17961536; (NF stage 29 and 30, RNA in situ) PMID:26778655
- cfap53.L: (NF stage 28 to 29/30, RNA in situ) PMID:28621423
- cfd.L: (NF stage 37 and 38, RNA in situ) PMID:21069823
- cimap1a.L: (NF stage 35 and 36, RNA in situ) PMID:19793883; (NF stage 33 and 34, RNA in situ) PMID:19793883; 1 more
- clcnkb.L: (NF stage 35 and 36, RNA in situ) PMID:11902681; (NF stage 35 and 36, RNA in situ) PMID:18492243
- cldn1.S: (NF stage 13 to 21, RNA in situ) PMID:20576541
- cldn4.L: (NF stage 14, RNA in situ) PMID:16916602
- cldn6.2.L (claudin 6, gene 2 L homeolog): (NF stage 13 to 44, RNA in situ) PMID:14516656; (NF stage 15 to 18, RNA in situ) PMID:14516656
- cldn6.L: (NF stage 21, RNA in situ) PMID:14516656
- cldn7.L (claudin 7 L homeolog): (NF stage 15 to 21, RNA in situ) PMID:14516656; (NF stage 13 to 21, RNA in situ) PMID:14516656; 1 more
- cnbp.L: (NF stage 15, RNA in situ) PMID:9489766
- cnn2.L: (NF stage 14, RNA in situ) PMID:16916602
- col1a1.S: (NF stage 25, RNA in situ) PMID:10910131; (NF stage 55 to 65, RNA in situ) PMID:26186213; 7 more
- col2a1.L: (NF stage 46, RNA in situ) PMID:1918153
- crocc.L: (NF stage 16, RNA in situ) PMID:23994638
- csnk2b.S: (NF stage 9 to 10, RNA in situ) PMID:21089078
- ctbs.S: (NF stage 18, RNA in situ) PMID:16109038
- ctdsp2.L: (NF stage 32, RNA in situ) PMID:11784023; (NF stage 28, RNA in situ) PMID:11784023
- cxcr4.L: (NF stage 14, RNA in situ) PMID:16916602
- dan4l.L (cell wall protein DAN4-like L homeolog): (NF stage 52, RNA in situ) PMID:9070328
- dcdc2.L: (NF stage 24, RNA in situ) PMID:17961536
- dct.L: (NF stage 33 and 34, RNA in situ) PMID:20116373; (NF stage 39, RNA in situ) PMID:21538684; 7 more
- ddc.L: (NF stage 33 and 34, RNA in situ) PMID:24598162
- dgat2.L (diacylglycerol O-acyltransferase 2 L homeolog): (NF stage 66, RNA in situ) PMID:30697667
- dhcr7.L: (NF stage 32, RNA in situ) PMID:16752377; (NF stage 19, RNA in situ) PMID:16752377; 1 more
- dio3.L: (NF stage 61, RNA in situ) PMID:9806769
- dlx2.L: (NF stage 66, RNA in situ) PMID:7915132
- dlx3.L: (NF stage 13, RNA in situ) PMID:16319115; (NF stage 14, RNA in situ) PMID:17950579
- dlx3.S (distal-less homeobox 3 S homeolog): (NF stage 11 to 13, RNA in situ) PMID:22318231; (NF stage 14 to 15, RNA in situ) PMID:16079156; 1 more
- dlx5.L: (NF stage 14 to 15, RNA in situ) PMID:16079156
- dnaaf8.L: (NF stage 22, RNA in situ) PMID:33263282
- dnah5.L: (NF stage 33 and 34, RNA in situ) PMID:19450574; (NF stage 43, RNA in situ) PMID:19450574; 1 more
- dnah9.S (dynein, axonemal, heavy chain 9 S homeolog): (NF stage 21, RNA in situ) PMID:19450574; (NF stage 18, RNA in situ) PMID:19450574; 4 more
- dnal1.L: (NF stage 20, RNA in situ) PMID:24424412
- dock1.L (dedicator of cytokinesis 1 L homeolog): (NF stage 32, RNA in situ) PMID:25516973
- dse.L: (NF stage 13, RNA in situ) PMID:29370293; (NF stage 25, RNA in situ) PMID:29370293; 8 more
- dse.S: (NF stage 20, RNA in situ) PMID:29370293; (NF stage 33 and 34, RNA in situ) PMID:29370293; 5 more
- dvl2.L: (NF stage 29 and 30 to 32, RNA in situ) PMID:18552847
- ednrb.L: (NF stage 1 to 66, RNA in situ) PMID:8360195
- ednrb2.L: (NF stage 35 and 36, RNA in situ) PMID:27677704
- ednrb2.S: (NF stage 37 and 38, RNA in situ) PMID:27677704; (NF stage 35 and 36 to 39, RNA in situ) PMID:21538684; 3 more
- eef1a2.L: (NF stage 33 and 34, RNA in situ) PMID:9375795; (NF stage 25 to 33/34, RNA in situ) PMID:9375795; 1 more
- efhc1.L: (NF stage 18, RNA in situ) PMID:26783883; (NF stage 32, RNA in situ) PMID:26783883
- efna1.S: (NF stage 10.5, RNA in situ) PMID:21147090
- elapor2.L: (NF stage 15, RNA in situ) PMID:17475571
- elf1.L: (NF stage 13 to 16, RNA in situ) PMID:21069826
- elk4.S: (NF stage 20, RNA in situ) PMID:11731264
- elmo1.L: (NF stage 32, RNA in situ) PMID:25516973
- elmo2.L: (NF stage 32, RNA in situ) PMID:25516973
- emp2.L (epithelial membrane protein 2 L homeolog): (NF stage 18, RNA in situ) PMID:16109038
- enkur.L: (NF stage 23, RNA in situ) PMID:29257953
- eppk1.L: (NF stage 14, RNA in situ) PMID:16916602
- ern1.S: (NF stage 14, RNA in situ) PMID:16916602
- esrp1.L (epithelial splicing regulatory protein 1 L homeolog): (NF stage 29 and 30, RNA in situ) PMID:15763213; (NF stage 1 to 66, RNA in situ) PMID:25512611
- ezr.L: (NF stage 32, RNA in situ) PMID:25516973
- fap.L (fibroblast activation protein alpha L homeolog): (NF stage 61, RNA in situ) PMID:9806770
- fbn3.L: (NF stage 22, RNA in situ) PMID:16607639
- fbxw7.L: (NF stage 15 to 22, RNA in situ) PMID:20047651
- fermt1.S: (NF stage 35 and 36, RNA in situ) PMID:21761481
- fgf10.S: (NF stage 48 to 50, RNA in situ) PMID:18329638
- fgf8.L: (NF stage 52, RNA in situ) PMID:11237471; (NF stage 52 to 56, RNA in situ) PMID:12889065; 3 more
- fkbp10.L: (NF stage 29 and 30, RNA in situ) PMID:10842073
- fkbp9.L: (NF stage 14, RNA in situ) PMID:16916602
- flot1.L: (NF stage 33 and 34, RNA in situ) PMID:15517583
- foxa1.L: (NF stage 18, RNA in situ) PMID:26217756; (NF stage 18, RNA in situ) PMID:25848696; 7 more
- foxi1.L: (NF stage 33 and 34, RNA in situ) PMID:25403746; (NF stage 26 to 29/30, RNA in situ) PMID:21266406; 14 more
- foxj1.L: (NF stage 29 and 30, RNA in situ) PMID:32376681; (NF stage 11 to 35/36, RNA in situ) PMID:15656969; 11 more
- foxj1.S: (NF stage 35 and 36, RNA in situ) PMID:17521625; (NF stage 16, RNA in situ) PMID:24598162; 4 more
- fth1.L: (NF stage 48, RNA in situ) PMID:25715760
- fthi.S: (NF stage 29 and 30, RNA in situ) PMID:15763213
- fucolectin-e.S: (NF stage 12, RNA in situ) PMID:15602698; (NF stage 16, RNA in situ) PMID:15602698; 3 more
- fzd2.S: (NF stage 25, RNA in situ) PMID:10495293
- gas1.L: (NF stage 15 to 20, RNA in situ) PMID:28634230
- gask1b.S: (NF stage 16, RNA in situ) PMID:18956345
- gata2.L: (NF stage 14, RNA in situ) PMID:17442301; (NF stage 15, RNA in situ) PMID:9427753; 1 more
- gbx2.2.L: (NF stage 13 to 14, RNA in situ) PMID:8652408; (NF stage 19 to 20, RNA in situ) PMID:8652408; 3 more
- gbx2.S (gastrulation brain homeobox 2, gene 1 S homeolog): (NF stage 18, RNA in situ) PMID:11744364; (NF stage 14 to 16, RNA in situ) PMID:19268445; 1 more
- gpr50.S: (NF stage 1 to 66, RNA in situ) PMID:7517042
- grhl1.L: (NF stage 28, RNA in situ) PMID:15705857; (NF stage 33 and 34, RNA in situ) PMID:15705857; 2 more
- gsto1.S: (NF stage 29 and 30, RNA in situ) PMID:15763213
- gstp1.L: (NF stage 37 and 38 to 40, RNA in situ) PMID:28032936; (NF stage 29 and 30, RNA in situ) PMID:15763213
- guk1.L: (NF stage 14, RNA in situ) PMID:16916602
- h3-3b.S: (NF stage 13, RNA in situ) PMID:23318639; (NF stage 11, RNA in situ) PMID:23318639
- hace1.L: (NF stage 23, RNA in situ) PMID:27653971
- hand1.L: (NF stage 19, RNA in situ) PMID:28359808
- hand2.L: (NF stage 20, RNA in situ) PMID:10906469
- has1.S (hyaluronan synthase 1 S homeolog): (NF stage 14, RNA in situ) PMID:17442301
- hdac3.S: (NF stage 15 to 20, RNA in situ) PMID:28634230
- hes5.10.L: (NF stage 14 to 16, RNA in situ) PMID:17993468
- hgf.S (hepatocyte growth factor S homeolog): (NF stage 55 to 65, RNA in situ) PMID:15768391
- hhipl2.S: (NF stage 63, RNA in situ) PMID:9806769
- hk1.L: (NF stage 12.5, RNA in situ) PMID:11091085; (NF stage 15, RNA in situ) PMID:11091085
- hmx3.L: (NF stage 22, RNA in situ) PMID:15511636; (NF stage 12.5 to 20, RNA in situ) PMID:15511636
- hnrnpk.S: (NF stage 15, RNA in situ) PMID:18725517
- hoxa1.L: (NF stage 14, RNA in situ) PMID:15930115; (NF stage 18, RNA in situ) PMID:15930115; 1 more
- hoxc6.S: (NF stage 24, RNA in situ) PMID:15930115; (NF stage 22, RNA in situ) PMID:21958745
- hoxd1.S: (NF stage 14, RNA in situ) PMID:15930115
- hoxd11.L: (NF stage 53, RNA in situ) PMID:17075873
- htr3a.L: (NF stage 32, RNA in situ) PMID:24598162
- hyal2.L: (NF stage 17, RNA in situ) PMID:11804776
- id2.L: (NF stage 37 and 38, RNA in situ) PMID:14651922; (NF stage 18, RNA in situ) PMID:19210784; 2 more
- id3.L: (NF stage 37 and 38, RNA in situ) PMID:14651922
- id4.S (inhibitor of DNA binding 4, HLH protein S homeolog): (NF stage 37 and 38, RNA in situ) PMID:14651922
- ift70a.S (intraflagellar transport 70a S homeolog): (NF stage 18, RNA in situ) PMID:11456444
- ift88.S: (NF stage 35 and 36, RNA in situ) PMID:17521625
- igf2bp3.L: (NF stage 17, RNA in situ) PMID:14522877; (NF stage 28, RNA in situ) PMID:14522877
- impact.L: (adult frog stage, RNA in situ) PMID:10066441
- ints13.L: (NF stage 28, RNA in situ) PMID:36229431
- itga11.S: (NF stage 63, RNA in situ) PMID:9806769
- itln2.L: (NF stage 14, RNA in situ) PMID:19013452; (NF stage 35 and 36 to 60, RNA in situ) PMID:15537792; 2 more
- jag1.L (jagged 1 L homeolog): (NF stage 29 and 30, RNA in situ) PMID:9533951
- kif11.L: (NF stage 27, RNA in situ) PMID:24357413; (NF stage 24, RNA in situ) PMID:24357413; 1 more
- klf9.L (KLF transcription factor 9 L homeolog): (NF stage 63, RNA in situ) PMID:9806769
- krt12.2.S: (NF stage 40, RNA in situ) PMID:20941778; (NF stage 23, RNA in situ) PMID:20941778
- krt12.4.L (Keratin 12, gene 4 L homeolog): (NF stage 24 to 25, RNA in situ) PMID:18191829; (NF stage 21, RNA in situ) PMID:19913009; 76 more
- krt12.4.S: (NF stage 29 and 30, RNA in situ) PMID:9831640
- krt12.5.L: (NF stage 18, RNA in situ) PMID:29042477
- krt12.5.S: (NF stage 53 to 62, RNA in situ) PMID:16129821; (NF stage 14 to 15, RNA in situ) PMID:16079156; 3 more
- krt12.6.S: (NF stage 56 to 66, RNA in situ) PMID:12454932
- krt15.2.L (keratin 15, type I gene 2 L homeolog): (NF stage 54, RNA in situ) PMID:16822559; (NF stage 55, RNA in situ) PMID:16822559; 1 more
- krt18.L (keratin 18, type I, gene 1 L homeolog): (NF stage 33 and 34, RNA in situ) PMID:15977180
- krt51.L: (NF stage 61 to adult, RNA in situ) PMID:11342212
- krt55.L: (NF stage 61 to adult, RNA in situ) PMID:11342212
- krt62.L: (NF stage 54 to 61, RNA in situ) PMID:11342212
- krt7.L: (NF stage 14, RNA in situ) PMID:16916602
- krt70.L: (NF stage 14, RNA in situ) PMID:16916602; (NF stage 16 to 17, RNA in situ) PMID:19718754
- krt70.S: (NF stage 13 to 16, RNA in situ) PMID:21069826; (NF stage 14 to 15, RNA in situ) PMID:22110058; 5 more
- krt78.6.L: (NF stage 62 to 63, RNA in situ) PMID:9070328; (adult frog stage, RNA in situ) PMID:15533828; 3 more
- krt8.S: (NF stage 28, RNA in situ) PMID:15977180
- lemd3.S: (NF stage 14 to 16, RNA in situ) PMID:12642484
- lgals1.3.L: (NF stage 1 to 66, RNA in situ) PMID:1618791
- lgals3.L (lectin, galactoside-binding, soluble, 3 L homeolog): (NF stage 29 and 30, RNA in situ) PMID:15763213
- lgr5.S: (NF stage 50 to 52, RNA in situ) PMID:34105722
- lhcgr.L: (adult frog stage, RNA in situ) PMID:17284605
- lmx1b.S: (NF stage 52 to 54, RNA in situ) PMID:11150239
- lpar6.S: (NF stage 17, RNA in situ) PMID:24204686
- lrpap1.L: (NF stage 35 and 36, RNA in situ) PMID:29877571
- mab21l3.S: (NF stage 20 to 24, RNA in situ) PMID:21069826; (NF stage 35 and 36, RNA in situ) PMID:21069826
- magainins.L: (NF stage 66, RNA in situ) PMID:8125181
- mamdc2.L: (NF stage 63, RNA in situ) PMID:9806769
- mapk15.L: (NF stage 33 and 34, RNA in situ) PMID:25823377; (NF stage 25, RNA in situ) PMID:25823377; 1 more
- mapk6.L: (NF stage 25 to 33/34, RNA in situ) PMID:29674317; (NF stage 33 and 34, RNA in situ) PMID:29674317; 2 more
- mcidas.L: (NF stage 25, RNA in situ) PMID:28344782
- mcrs1.L (microspherule protein 1 L homeolog): (NF stage 17 to 21, RNA in situ) PMID:21089078; (NF stage 15 to 18, RNA in situ) PMID:21089078
- met.L: (NF stage 52, RNA in situ) PMID:15768391
- mid1.L: (NF stage 29 and 30, RNA in situ) PMID:20534674; (NF stage 13, RNA in situ) PMID:20534674; 1 more
- mid1ip1.S: (NF stage 28, RNA in situ) PMID:17961536; (NF stage 18, RNA in situ) PMID:17961536
- mitf.L: (NF stage 42, RNA in situ) PMID:17521450; (NF stage 1 to 66, RNA in situ) PMID:29920861; 1 more
- mmp1.L: (NF stage 24, RNA in situ) PMID:18684398
- mmp1.S: (NF stage 32 to 33/34, RNA in situ) PMID:19681139
- mmp13l.S: (NF stage 63, RNA in situ) PMID:9806769
- mmp7.L (matrix metallopeptidase 7 L homeolog): (NF stage 24, RNA in situ) PMID:18684398
- mmp9.S (matrix metallopeptidase 9 gene 1 S homeolog): (NF stage 24, RNA in situ) PMID:18684398; (NF stage 35 and 36, RNA in situ) PMID:12112470; 3 more
- mpo.L: (NF stage 35 and 36, RNA in situ) PMID:21069823
- msx1.L: (NF stage 35 and 36, RNA in situ) PMID:22791896; (NF stage 35 and 36 to 53, RNA in situ) PMID:16938438
- myc.S: (NF stage 53 to 56, RNA in situ) PMID:1692624
- nap1l1.S: (NF stage 18, RNA in situ) PMID:19210784
- ncoa2.S: (NF stage 16 to 20, RNA in situ) PMID:10704837
- nectin2.L: (NF stage 14, RNA in situ) PMID:16916602
- nemp1.S: (NF stage 9, RNA in situ) PMID:19167377
- neurl1.L: (NF stage 4 (8-cell) to 23, RNA in situ) PMID:11740941
- nkx2-3.L (NK2 homeobox 3 L homeolog): (adult frog stage, RNA in situ) PMID:15533828
- nog4.L: (NF stage 25, RNA in situ) PMID:27389985
- nos1.L: (NF stage 29 and 30, RNA in situ) PMID:28483981; (NF stage 26, RNA in situ) PMID:28483981
- nos3.L: (NF stage 26, RNA in situ) PMID:28483981; (NF stage 29 and 30, RNA in situ) PMID:28483981
- notum.L: (NF stage 22, RNA in situ) PMID:25771893; (NF stage 15, RNA in situ) PMID:25771893
- nuak1.L: (NF stage 13 to 21, RNA in situ) PMID:16790480
- nucleolin.L: (NF stage 18, RNA in situ) PMID:35041640
- odad1.L (outer dynein arm docking complex subunit 1 L homeolog): (NF stage 20, RNA in situ) PMID:24424412
- odad2.S: (NF stage 29 and 30, RNA in situ) PMID:9831640
- odad4.L: (NF stage 16, RNA in situ) PMID:22227339; (NF stage 18, RNA in situ) PMID:17961536; 4 more
- olfm1.S: (NF stage 42, RNA in situ) PMID:16289448
- opn4b.L: (NF stage 56 to 57, RNA in situ) PMID:9419377
- otogl2.L: (NF stage 14, RNA in situ) PMID:9449464; (NF stage 26, RNA in situ) PMID:28483981; 1 more
- otud6b.L: (NF stage 29 and 30, RNA in situ) PMID:15763213
- ouro1.L: (NF stage 55 to 62, RNA in situ) PMID:19826093
- p4hb.S: (NF stage 13 to 29/30, RNA in situ) PMID:15763213
- pak1.S (p21 protein (Cdc42/Rac)-activated kinase 1 S homeolog): (NF stage 37 and 38, RNA in situ) PMID:10794083
- pard6b.L: (NF stage 24, RNA in situ) PMID:24204686; (NF stage 9, RNA in situ) PMID:24204686; 1 more
- pard6b.S: (NF stage 28, RNA in situ) PMID:10704862; (NF stage 17 to 18, RNA in situ) PMID:10704862
- pax3.S: (NF stage 45, RNA in situ) PMID:20116373; (NF stage 41, RNA in situ) PMID:20116373
- pax7.L: (NF stage 41, RNA in situ) PMID:20116373; (NF stage 32 to 33/34, RNA in situ) PMID:20116373; 1 more
- pcdh7.L: (NF stage 20, RNA in situ) PMID:16426602; (NF stage 28, RNA in situ) PMID:9512415; 2 more
- pdgfa.S: (NF stage 59, RNA in situ) PMID:12761844; (NF stage 57 to 58, RNA in situ) PMID:12761844
- pdgfra.L: (NF stage 54 to 55, RNA in situ) PMID:12761844; (NF stage 57 to 59, RNA in situ) PMID:12761844
- pgla.S: (NF stage 60 to 66, RNA in situ) PMID:8125181
- phyhdlb.L: (NF stage 14, RNA in situ) PMID:16916602
- pnp.L: (NF stage 28, RNA in situ) PMID:19598125; (NF stage 22, RNA in situ) PMID:19598125
- pou3f1.L: (NF stage 39, RNA in situ) PMID:29877572; (NF stage 28, RNA in situ) PMID:29877572; 2 more
- prdx1.L: (NF stage 22, RNA in situ) PMID:28827763; (NF stage 33 and 34, RNA in situ) PMID:28827763
- prdx5.L (peroxiredoxin 5 L homeolog): (NF stage 29 and 30, RNA in situ) PMID:30191719
- prelid1.S: (NF stage 10.5 to 29/30, RNA in situ) PMID:9831640
- prickle3.L: (NF stage 18, RNA in situ) PMID:26079437; (NF stage 26 to 27, RNA in situ) PMID:26079437; 2 more
- ptch1.S: (NF stage 26 to 31, RNA in situ) PMID:11044611
- ptch2.L: (NF stage 53, RNA in situ) PMID:19544583
- ptgs2.S: (NF stage 15 to 20, RNA in situ) PMID:28634230
- rap1gds1.L: (adult frog stage, RNA in situ) PMID:9753634
- rbm12b.5.L: (NF stage 29 and 30, RNA in situ) PMID:15763213
- rfx2.S: (NF stage 17, RNA in situ) PMID:25959824; (NF stage 14, RNA in situ) PMID:22227339; 1 more
- rfx3.S: (NF stage 26, RNA in situ) PMID:22227339
- rhcg.S: (NF stage 35 and 36, RNA in situ) PMID:18492243
- ribc2.L: (NF stage 20, RNA in situ) PMID:24424412
- rmnd5a.L: (NF stage 24, RNA in situ) PMID:25793641; (NF stage 18, RNA in situ) PMID:25793641
- rnf222.L: (NF stage 14, RNA in situ) PMID:16916602
- ropn1l.L: (NF stage 20, RNA in situ) PMID:24424412
- rsph6a.L: (NF stage 29 and 30, RNA in situ) PMID:15763213
- sat1.S: (NF stage 29 and 30, RNA in situ) PMID:15763213
- satpb.L: (NF stage 14, RNA in situ) PMID:16916602
- scx.L: (NF stage 53 to 60, RNA in situ) PMID:16470627; (NF stage 52 to 53, RNA in situ) PMID:16470627
- sdc1.L: (NF stage 40, RNA in situ) PMID:8951790
- sds.S: (NF stage 11.5 to 35/36, RNA in situ) PMID:15465491
- shh.L: (NF stage 50 to 55, RNA in situ) PMID:9186057; (NF stage 53 to 55, RNA in situ) PMID:9186057; 1 more
- slc16a1.S (solute carrier family 16 member 1 S homeolog): (NF stage 11.5 to 35/36, RNA in situ) PMID:15465491
- slc16a3.L: (NF stage 29 and 30, RNA in situ) PMID:15763213
- slc16a3.S: (NF stage 16 to 23, RNA in situ) PMID:17961536; (NF stage 14, RNA in situ) PMID:16916602; 1 more
- slc18a1.S: (NF stage 35 and 36, RNA in situ) PMID:24598162; (NF stage 14, RNA in situ) PMID:24598162
- slc24a5.L: (NF stage 37 and 38, RNA in situ) PMID:28692664; (NF stage 29 and 30, RNA in situ) PMID:28692664; 1 more
- slc26a4.3.L: (NF stage 13 to 25, RNA in situ) PMID:21266406; (NF stage 29 and 30, RNA in situ) PMID:21266406
- slc26a4l.L: (NF stage 26, RNA in situ) PMID:21266406
- slc4a1.L: (NF stage 15 to 24, RNA in situ) PMID:21266406; (NF stage 31, RNA in situ) PMID:21266406
- smad1.L: (NF stage 37 and 38, RNA in situ) PMID:18234181
- snai1.S: (NF stage 18, RNA in situ) PMID:29042477
- snai2.L: (NF stage 37 and 38, RNA in situ) PMID:11784034; (NF stage 35 and 36, RNA in situ) PMID:18521943
- sox7.L: (NF stage 14, RNA in situ) PMID:14678825; (NF stage 33 and 34, RNA in situ) PMID:14678825; 2 more
- spmip8.L: (NF stage 29 and 30, RNA in situ) PMID:15763213
- tbc1d32.L: (NF stage 25, RNA in situ) PMID:37768732
- tbx2.L: (NF stage 56, RNA in situ) PMID:10704879
- tbx3.S: (NF stage 56, RNA in situ) PMID:10704879
- tbx4.L: (NF stage 54 to 56, RNA in situ) PMID:10704879
- tcf21.L: (NF stage 66, RNA in situ) PMID:15744669
- tekt3.L: (NF stage 20, RNA in situ) PMID:24424412
- tex15.L: (NF stage 21, RNA in situ) PMID:17961536; (NF stage 19, RNA in situ) PMID:17961536; 1 more
- tfap2a.L: (NF stage 14, RNA in situ) PMID:17314132; (NF stage 14 to 25, RNA in situ) PMID:16414310; 3 more
- tfap2a.S: (NF stage 14 to 25, RNA in situ) PMID:16414310
- tfap2c.S: (NF stage 14 to 25, RNA in situ) PMID:16414310
- tfcp2l1.L: (NF stage 22, RNA in situ) PMID:15614783; (NF stage 18 to 22, RNA in situ) PMID:15614783
- thbs1.L (thrombospondin 1 L homeolog): (NF stage 40, RNA in situ) PMID:9566958; (NF stage 32, RNA in situ) PMID:16109038; 1 more
- thbs3.L: (NF stage 35 and 36, RNA in situ) PMID:9566958; (NF stage 33 and 34, RNA in situ) PMID:9566958; 2 more
- thdl17.L (thyroid hormone down-regulated protein (gene 17) L homeolog): (NF stage 42, RNA in situ) PMID:9070328; (NF stage 52, RNA in situ) PMID:9070328
- thdl18.S: (NF stage 52, RNA in situ) PMID:9070328
- thdl20.L: (NF stage 40, RNA in situ) PMID:9070328; (NF stage 52, RNA in situ) PMID:9070328; 2 more
- thra.L: (NF stage 63, RNA in situ) PMID:9806769
- thrb.L: (NF stage 63, RNA in situ) PMID:9806769
- timp3.L: (NF stage 66, RNA in situ) PMID:9573343
- tle1.S: (NF stage 17, RNA in situ) PMID:21089078; (NF stage 21, RNA in situ) PMID:21089078
- tle4.S (TLE family member 4, transcriptional corepressor S homeolog): (NF stage 22 to 25, RNA in situ) PMID:10704855; (NF stage 14 to 35/36, RNA in situ) PMID:10704855
- tle5.S: (NF stage 22 to 32, RNA in situ) PMID:21089078
- tmem79.L (transmembrane protein 79 L homeolog): (NF stage 13 to 19, RNA in situ) PMID:32924931; (NF stage 19, RNA in situ) PMID:32924931
- tp63.L: (NF stage 17 to 18, RNA in situ) PMID:11287210; (NF stage 18, RNA in situ) PMID:19272371; 3 more
- tph1.L: (NF stage 35 and 36, RNA in situ) PMID:24598162; (NF stage 32, RNA in situ) PMID:26217756; 3 more
- trim29.S: (NF stage 29 and 30, RNA in situ) PMID:15763213
- trpc2.L: (NF stage 28, RNA in situ) PMID:18721802
- trpv5.L: (NF stage 25, RNA in situ) PMID:30326274; (NF stage 15, RNA in situ) PMID:30326274; 3 more
- trpv6.L: (NF stage 20, RNA in situ) PMID:30326274; (NF stage 25, RNA in situ) PMID:30326274; 3 more
- tsku.L: (NF stage 14, RNA in situ) PMID:16319115; (NF stage 13, RNA in situ) PMID:16319115
- tspan5.L: (NF stage 37 and 38, RNA in situ) PMID:22940433
- tsr2.L: (NF stage 29 and 30, RNA in situ) PMID:21896182
- ttc29.L: (NF stage 20, RNA in situ) PMID:24424412
- tuba1cl.3.L (tubulin alpha 1c like, gene 3 L homeolog): (NF stage 29 and 30, RNA in situ) PMID:15763213
- tuba4a.L: (NF stage 28, RNA in situ) PMID:37116939; (NF stage 25, RNA in situ) PMID:26092849; 10 more
- tuba4a.S: (NF stage 18, RNA in situ) PMID:11485984
- tuba8.S: (NF stage 20, RNA in situ) PMID:24424412; (NF stage 24, RNA in situ) PMID:17961536; 3 more
- tubb2b.S: (NF stage 35 and 36, RNA in situ) PMID:25793641
- tubb4b.L: (NF stage 29 and 30, RNA in situ) PMID:15763213
- tube1.L: (NF stage 65 to 66, RNA in situ) PMID:26234217
- tubg1.L (tubulin gamma 1 L homeolog): (NF stage 32, RNA in situ) PMID:31884020
- tubz1.L: (NF stage 65 to 66, RNA in situ) PMID:26234217
- ubp1.L: (NF stage 13, RNA in situ) PMID:21266406; (NF stage 18 to 29/30, RNA in situ) PMID:21266406; 3 more
- upk3a.L: (NF stage 14, RNA in situ) PMID:16916602; (NF stage 29 and 30, RNA in situ) PMID:15763213
- usf2.S: (NF stage 10.5, RNA in situ) PMID:18585979; (NF stage 10.5 to 11, RNA in situ) PMID:18585979
- vcan.L: (NF stage 41, RNA in situ) PMID:18956330
- ventx2.2.L: (NF stage 14, RNA in situ) PMID:20951344
- vgll4.L: (NF stage 27, RNA in situ) PMID:18627098; (NF stage 14, RNA in situ) PMID:17442301
- vill.S (villin like S homeolog): (NF stage 20 to 24, RNA in situ) PMID:21069826; (NF stage 13 to 16, RNA in situ) PMID:21069826; 1 more
- wnt3a.S: (NF stage 64, RNA in situ) PMID:21814549
- wnt6.S: (NF stage 23, RNA in situ) PMID:18224714
- wnt7c.L (wingless-type MMTV integration site family, member 7c L homeolog): (NF stage 25, RNA in situ) PMID:22028899
- wnt8a.L: (NF stage 25, RNA in situ) PMID:22028899
- wnt9a.L: (NF stage 25, RNA in situ) PMID:22028899
- wnt9b.2.L: (NF stage 25, RNA in situ) PMID:22028899
- XB5832479.S: (NF stage 20, RNA in situ) PMID:21948711
- xepsin.L: (NF stage 26, RNA in situ) PMID:10525337; (NF stage 18, RNA in situ) PMID:10525337; 9 more
- xmc.S: (NF stage 14, RNA in situ) PMID:11900970; (NF stage 22, RNA in situ) PMID:11900970
- ywhae.S: (NF stage 40, RNA in situ) PMID:16607644
- ywhag.L: (NF stage 40, RNA in situ) PMID:16607644
- ywhaq.S: (NF stage 40, RNA in situ) PMID:16607644
- zic3.S: (NF stage 17, RNA in situ) PMID:22252489
- znf750.L: (NF stage 40, RNA in situ) PMID:17174295; (NF stage 22, RNA in situ) PMID:17174295; 2 more
- znf750.S: (NF stage 14, RNA in situ) PMID:16916602
